larval exit glial cell
Drosophila melanogaster, Alliance of Genome Resources curated wild-type expression

Any exit glial cell of the larva.

Identifier: FBbt:00001321
Synonyms: embryonic/larval exit glial cell
Parent terms: is a exit glial cell; is a embryonic/larval lateral glial cell; is a larval PNS glial cell

Genes expressed here (1):
- lig (lingerer): (late third instar larval stage, in situ reporter) PMID:14668197
